microRNA set: GO0006796 phosphate containing compound metabolic process
Species: Mus musculus
Database: miEAA, miRWalk GO mature

microRNAs (3):
- mmu-miR-223-3p
- mmu-miR-340-5p
- mmu-miR-9-5p
